CDC37 (Homo sapiens): relations recorded in curated interaction databases

CDC37 interacts with A2M (BioGRID) [PMID 21163940]; AATK (IntAct/BioGRID) [PMID 35384245]; ABL2 (IntAct/BioGRID) [PMID 25036637, 32707033]; ACAT1 (BioGRID) [PMID 16611982]; ACLY (BioGRID) [PMID 35831314]; ACTB (IntAct/BioGRID) [PMID 32296183, 35831314]; ACTG1 (IntAct/BioGRID) [PMID 32296183]; ACTR1A (BioGRID) [PMID 34079125]; ACTR2 (BioGRID) [PMID 34079125]; ACVR2B (BioGRID) [PMID 33961781]; ADSS2 (BioGRID) [PMID 27684187]; AGBL4 (BioGRID) [PMID 36674791]; AGR2 (BioGRID) [PMID 30575818]; AGRN (BioGRID) [PMID 29872149]; AHCYL1 (BioGRID) [PMID 26344197]; AHSA1 (IntAct/BioGRID) [PMID 25036637]; AIP (IntAct/BioGRID) [PMID 25036637]; AK2 (BioGRID) [PMID 24981860]; AKAP1 (BioGRID) [PMID 34079125]; AKT1 (IntAct/BioGRID/HPRD) [PMID 12176997, 16156789, 22504172, 24869908, 31980649, 34591612]; AKT2 (IntAct) [PMID 12176997]; AKT3 (IntAct/BioGRID) [PMID 12176997, 25036637, 28514442, 33961781]; ALK (IntAct/BioGRID) [PMID 35384245]; ALS2 (IntAct) [PMID 25036637]; AMHR2 (IntAct/BioGRID) [PMID 25036637, 33961781].
CDC37 interacts with AMOTL2 (IntAct/BioGRID) [PMID 32296183]; ANKK1 (BioGRID) [PMID 33961781]; APEX1 (BioGRID) [PMID 28986522]; APOE (IntAct/BioGRID) [PMID 21163940]; APP (IntAct/BioGRID) [PMID 21163940]; AR (BioGRID/HPRD) [PMID 11085988]; ARAF (IntAct/BioGRID) [PMID 24189400, 25036637, 29777862, 31980649, 32707033, 33961781 and 1 more]; ARHGAP10 (BioGRID) [PMID 33961781]; ATG101 (BioGRID) [PMID 20562859]; ATG12 (IntAct) [PMID 17353931]; ATG16L1 (BioGRID) [PMID 35831314]; AURKA (BioGRID) [PMID 23443559, 32989298, 33961781]; AURKB (IntAct/BioGRID) [PMID 16156789, 25036637, 26186194, 29568061, 31586073, 32707033 and 2 more]; AURKC (IntAct/BioGRID) [PMID 26186194, 32707033]; AXL (IntAct/BioGRID) [PMID 31980649, 35384245]; BAP1 (BioGRID) [PMID 35446349]; BCCIP (BioGRID) [PMID 35831314]; BEND7 (IntAct/BioGRID) [PMID 32296183]; BIRC3 (BioGRID) [PMID 30948266]; BLK (IntAct/BioGRID) [PMID 31980649, 32707033]; BLZF1 (IntAct/BioGRID) [PMID 32296183]; BMX (IntAct/BioGRID) [PMID 31980649]; BRAF (IntAct/BioGRID) [PMID 17979178, 27034005, 27684187, 31980649, 33961781]; BRCA1 (BioGRID) [PMID 26831064]; BRD4 (BioGRID) [PMID 32416067].
CDC37 interacts with BTBD10 (IntAct/BioGRID) [PMID 21900206]; BTBD3 (IntAct/BioGRID) [PMID 32296183]; BTK (IntAct/BioGRID) [PMID 28514442, 33961781]; C12orf76 (IntAct) [PMID 25036637]; C19orf44 (IntAct/BioGRID) [PMID 21900206]; CAD (BioGRID) [PMID 35271311]; CAMK2A (IntAct/BioGRID) [PMID 31980649, 32296183]; CAMK2B (IntAct/BioGRID) [PMID 32296183]; CAMK2G (IntAct/BioGRID) [PMID 32296183]; CAMKK2 (BioGRID) [PMID 33961781]; CAPZB (BioGRID) [PMID 35271311]; CARD10 (IntAct/BioGRID) [PMID 32296183]; CARD9 (IntAct/BioGRID) [PMID 32296183]; CAVIN1 (IntAct/BioGRID) [PMID 32296183]; CBLL1 (IntAct/BioGRID) [PMID 36266428]; CBY2 (IntAct/BioGRID) [PMID 32296183]; CC2D1A (IntAct/BioGRID) [PMID 21900206]; CCAR1 (BioGRID) [PMID 35831314]; CCAR2 (BioGRID) [PMID 35831314]; CCDC138 (IntAct/BioGRID) [PMID 32296183]; CCDC152 (IntAct/BioGRID) [PMID 32296183]; CCDC6 (BioGRID) [PMID 35384245]; CCDC91 (IntAct/BioGRID) [PMID 32296183]; CCHCR1 (IntAct/BioGRID) [PMID 32296183]; CCNF (BioGRID) [PMID 36114006].
CDC37 interacts with CDC25C (IntAct/BioGRID) [PMID 17525741, 27432908, 28330616]; CDC37L1 (IntAct/BioGRID/HPRD) [PMID 15850399, 25036637]; CDCA5 (IntAct/BioGRID) [PMID 26496610]; CDK1 (IntAct/BioGRID) [PMID 16156789, 17525741, 25036637]; CDK10 (IntAct/BioGRID) [PMID 25036637, 33961781]; CDK11A (IntAct/BioGRID) [PMID 24189400, 25036637, 28514442, 33961781]; CDK11B (IntAct/BioGRID) [PMID 15344906, 24189400, 33961781, 35271311]; CDK13 (IntAct/BioGRID) [PMID 25036637, 26186194, 32707033]; CDK15 (IntAct/BioGRID) [PMID 25036637, 26186194]; CDK18 (BioGRID) [PMID 26186194]; CDK19 (IntAct/BioGRID) [PMID 32707033]; CDK2 (BioGRID/HPRD) [PMID 9150368, 16156789]; CDK20 (IntAct/BioGRID) [PMID 32707033]; CDK3 (HPRD) [PMID 9150368]; CDK4 (IntAct/DIP/BioGRID/HPRD) [PMID 8666233, 8703009, 9150368, 11867521, 16156789, 17353931 and 11 more]; CDK5 (IntAct/BioGRID/HPRD) [PMID 9150368, 21163940, 33961781]; CDK6 (IntAct/BioGRID/HPRD) [PMID 8666233, 9150368, 24292678, 25036637, 33961781]; CDK7 (IntAct/BioGRID) [PMID 8666233, 26186194, 29568061, 33961781, 36042349]; CDK8 (IntAct/BioGRID) [PMID 29568061, 32707033]; CDK9 (IntAct/BioGRID) [PMID 20305087, 23455922, 24189400, 24981860, 25036637, 26186194 and 5 more]; CDKL1 (BioGRID) [PMID 26186194]; CDKL2 (BioGRID) [PMID 26186194]; CDKL5 (IntAct/BioGRID) [PMID 32707033]; CDKN2A (BioGRID) [PMID 24981860]; CDKN2B (BioGRID) [PMID 24981860].
CDC37 interacts with CDKN2C (BioGRID) [PMID 24981860]; CDKN2D (BioGRID) [PMID 24981860]; CEBPD (IntAct/BioGRID) [PMID 30833792]; CEP104 (IntAct/BioGRID) [PMID 26638075]; CEP55 (IntAct/BioGRID) [PMID 32296183]; CEP70 (IntAct/BioGRID) [PMID 32296183]; CFLAR (IntAct) [PMID 17353931]; CFTR (IntAct/BioGRID) [PMID 26618866, 31324722, 36012204]; CGGBP1 (IntAct/BioGRID) [PMID 32296183]; CHEK1 (IntAct/BioGRID) [PMID 32707033, 33961781, 35271311]; CHGA (IntAct/BioGRID) [PMID 21900206]; CHORDC1 (IntAct/BioGRID) [PMID 25036637]; CHUK (BIND/IntAct/DIP/BioGRID/HPRD) [PMID 11864612, 14743216, 21903422, 24189400, 25036637, 32707033 and 2 more]; CILK1 (IntAct/BioGRID) [PMID 25036637, 32707033]; CKS1B (BioGRID) [PMID 19786724]; CKS2 (BioGRID) [PMID 19786724]; CLK3 (IntAct/BioGRID) [PMID 24189400, 28514442, 32707033, 33961781, 35271311]; COPE (BioGRID) [PMID 27684187]; CPLANE2 (BioGRID) [PMID 26186194]; CPOX (BioGRID) [PMID 35831314]; CRYM (IntAct/BioGRID) [PMID 21900206]; CSF1R (IntAct/BioGRID) [PMID 35384245]; CSK (IntAct/BioGRID) [PMID 25036637, 31980649]; CSNK2A1 (BioGRID/HPRD) [PMID 12930845, 16335536, 35271311]; CSNK2A2 (IntAct/BioGRID/HPRD) [PMID 12930845, 27705803, 35271311].
CDC37 interacts with CSNK2B (BioGRID) [PMID 16335536]; CT45A1 (IntAct/BioGRID) [PMID 32296183]; CTAG1A (IntAct/BioGRID) [PMID 32296183]; CTAG1B (IntAct/BioGRID) [PMID 32296183]; CTNNB1 (BioGRID) [PMID 27684187]; CTTN (IntAct/BioGRID) [PMID 16611982, 24189400, 25036637]; CUL3 (IntAct/BioGRID) [PMID 22939624, 35563538]; CUL4A (IntAct) [PMID 22939624]; CUL4B (IntAct) [PMID 22939624, 25036637]; CUL7 (BioGRID) [PMID 31343991]; CUTC (IntAct/BioGRID) [PMID 32296183]; CYLD (BioGRID) [PMID 27591049]; CYP2C9 (IntAct/BioGRID) [PMID 21163940]; DAPK3 (IntAct) [PMID 25036637]; DCAF12 (BioGRID) [PMID 37689310]; DCLK2 (IntAct/BioGRID) [PMID 32707033]; DCTN1 (IntAct/BioGRID) [PMID 21900206]; DDR1 (IntAct/BioGRID) [PMID 22057045, 24189400, 33961781, 35384245]; DDR2 (IntAct/BioGRID) [PMID 25036637, 35384245]; DDX17 (IntAct/BioGRID) [PMID 16611982, 24189400, 25036637]; DDX39B (BioGRID) [PMID 35831314]; DDX3X (BioGRID) [PMID 16611982]; DDX5 (IntAct/BioGRID) [PMID 16611982, 24189400]; DEAF1 (IntAct/BioGRID) [PMID 21900206]; DHFR (BioGRID) [PMID 16611982].
CDC37 interacts with DHFR2 (BioGRID) [PMID 34079125]; DIRAS3 (BioGRID) [PMID 34079125]; DISC1 (IntAct/BioGRID) [PMID 32296183]; DLD (IntAct/BioGRID) [PMID 29128334]; DMWD (IntAct/BioGRID) [PMID 19615732]; DNAJA2 (BioGRID) [PMID 16611982]; DNAJB1 (IntAct/BioGRID) [PMID 16611982, 21163940, 25036637, 35271311]; DNAJB5 (BioGRID) [PMID 33957083]; DNAJC7 (IntAct/BioGRID) [PMID 25036637]; DNM1L (IntAct/BioGRID) [PMID 29128334]; DPCD (IntAct) [PMID 25036637]; DPF1 (IntAct) [PMID 22939624]; DUS3L (IntAct) [PMID 22939624]; DYRK4 (IntAct/BioGRID) [PMID 32707033]; ECSIT (IntAct/BioGRID) [PMID 21163940]; EDEM3 (BioGRID) [PMID 28366632]; EEF1A1 (BioGRID) [PMID 24189400]; EEF1A2 (BioGRID) [PMID 24189400]; EEF2 (BioGRID) [PMID 16611982]; EGFR (IntAct/BioGRID) [PMID 12471035, 23956138, 24189400, 25036637, 31980649, 35384245]; EGLN3 (BioGRID) [PMID 26972000]; EIF1B (IntAct) [PMID 17353931]; EIF2AK1 (IntAct/BioGRID/HPRD) [PMID 11036079, 32707033, 33961781]; EIF2AK2 (IntAct/BioGRID) [PMID 24189400, 33961781]; EIF2AK4 (IntAct) [PMID 25036637].
CDC37 interacts with EIF2S1 (BioGRID) [PMID 12930845]; EIF3B (IntAct/BioGRID) [PMID 24189400]; EIF4G1 (BioGRID) [PMID 16611982]; EIF6 (BioGRID) [PMID 34079125]; ELAVL3 (IntAct/BioGRID) [PMID 21163940]; ELK3 (IntAct) [PMID 22939624]; EMD (BioGRID) [PMID 17620012]; ENOX2 (BioGRID) [PMID 32296183]; EPHA1 (IntAct/BioGRID) [PMID 35384245]; EPHA2 (IntAct/BioGRID) [PMID 33961781, 35384245]; EPHA3 (IntAct/BioGRID) [PMID 35384245]; EPHA4 (IntAct/BioGRID) [PMID 35384245]; EPHA5 (IntAct/BioGRID) [PMID 35384245]; EPHA6 (IntAct/BioGRID) [PMID 35384245]; EPHA7 (IntAct/BioGRID) [PMID 35384245]; EPHA8 (IntAct/BioGRID) [PMID 35384245]; EPHB2 (IntAct/BioGRID) [PMID 35384245]; EPHB4 (IntAct/BioGRID) [PMID 35384245]; EPHB6 (IntAct/BioGRID) [PMID 35384245]; ERBB2 (BIND/IntAct/BioGRID) [PMID 15643424, 24189400, 25036637, 35384245]; ERBB3 (IntAct/BioGRID) [PMID 24189400, 35384245]; ESR1 (BioGRID) [PMID 23403292]; ESRRB (BioGRID) [PMID 24189400]; EVC2 (IntAct/BioGRID) [PMID 26638075]; EWSR1 (BioGRID) [PMID 24999758].
CDC37 interacts with EXOSC1 (IntAct/BioGRID) [PMID 21163940]; FAM118A (IntAct/BioGRID) [PMID 32296183]; FAM120C (BioGRID) [PMID 29395067]; FAM9B (IntAct/BioGRID) [PMID 32296183]; FARP1 (IntAct/BioGRID) [PMID 32203420]; FATE1 (IntAct/BioGRID) [PMID 32296183]; FBL (HPRD) [PMID 14743216]; FBXL12 (IntAct/BioGRID) [PMID 21163940]; FBXO38 (IntAct) [PMID 22939624]; FBXO43 (BioGRID) [PMID 34645483]; FBXO6 (BioGRID) [PMID 22268729]; FBXW2 (IntAct) [PMID 22939624, 25036637]; FBXW4 (IntAct/BioGRID) [PMID 21163940]; FER (IntAct/BioGRID) [PMID 25036637, 32707033, 33961781]; FGFR1 (IntAct/BioGRID) [PMID 18022941, 31980649, 35384245]; FGFR2 (IntAct/BioGRID) [PMID 35384245]; FGFR3 (IntAct/BioGRID) [PMID 21487019, 25036637, 33961781, 35384245]; FGFR4 (IntAct/BioGRID) [PMID 35384245]; FGR (IntAct/BioGRID) [PMID 31980649, 32707033]; FKBP4 (IntAct/BioGRID) [PMID 25036637]; FKBP5 (IntAct/BioGRID/HPRD) [PMID 14743216, 24981860, 25036637, 33961781, 35271311, 35831314]; FKBP6 (IntAct/BioGRID) [PMID 25036637]; FKBP8 (BioGRID) [PMID 35271311]; FKBPL (IntAct/BioGRID) [PMID 25036637]; FLCN (BioGRID) [PMID 27353360].
CDC37 interacts with FLT4 (IntAct/BioGRID) [PMID 35384245]; FNIP1 (BioGRID) [PMID 27353360]; FNIP2 (BioGRID) [PMID 27353360]; FOXM1 (IntAct) [PMID 22939624]; FTSJ1 (IntAct/BioGRID) [PMID 26496610]; FYN (IntAct/BioGRID) [PMID 25036637, 28514442, 31980649, 32707033, 33961781]; G3BP1 (BioGRID) [PMID 35831314]; GABARAPL2 (IntAct) [PMID 37219487]; GAK (BioGRID) [PMID 33961781]; GAS7 (IntAct/BioGRID) [PMID 32296183]; GAS8 (IntAct/BioGRID) [PMID 32296183]; GCA (BioGRID) [PMID 33961781]; GCDH (IntAct/BioGRID) [PMID 21163940]; GCH1 (IntAct/BioGRID) [PMID 21900206]; GFAP (IntAct/BioGRID) [PMID 24189400, 32296183]; GLMN (IntAct/BioGRID) [PMID 25036637]; GMCL1 (IntAct/BioGRID) [PMID 32296183]; GNB2 (BioGRID) [PMID 37689310]; GOLGA2 (IntAct/BioGRID) [PMID 32296183]; GOLGA6L9 (IntAct/BioGRID) [PMID 32296183]; GPRASP3 (IntAct/BioGRID) [PMID 32296183]; GRAMD2B (IntAct/BioGRID) [PMID 32296183]; GRIPAP1 (IntAct/BioGRID) [PMID 32296183]; GRK2 (IntAct) [PMID 25036637]; GRK5 (BioGRID) [PMID 22952844].
CDC37 interacts with GRK6 (IntAct/BioGRID) [PMID 32707033]; GRK7 (IntAct/BioGRID) [PMID 32707033]; GSDMD (BioGRID) [PMID 32597834]; GSK3A (BioGRID) [PMID 36779422]; GSK3B (IntAct/BioGRID) [PMID 29568061, 33961781, 36779422]; GTF2F1 (IntAct) [PMID 22939624]; GTF2IRD2 (IntAct) [PMID 25036637]; HCK (IntAct/BioGRID) [PMID 11413142, 31980649, 32707033]; HDAC4 (BioGRID) [PMID 27684187]; HEXIM1 (BioGRID) [PMID 29845934]; HIF1AN (BioGRID) [PMID 26972000]; HIPK4 (IntAct/BioGRID) [PMID 32707033]; HIVEP1 (BioGRID) [PMID 32296183]; HMGA2 (BioGRID) [PMID 35831314]; HNRNPA1 (BioGRID) [PMID 16611982]; HNRNPA2B1 (BioGRID) [PMID 16611982]; HNRNPA3 (BioGRID) [PMID 16611982]; HNRNPK (BioGRID) [PMID 35831314]; HNRNPM (IntAct/BioGRID) [PMID 16611982, 25036637]; HOMER3 (IntAct/BioGRID) [PMID 32296183]; HOXA3 (BioGRID) [PMID 24189400]; HSF2BP (IntAct/BioGRID) [PMID 32296183]; HSP90AA1 (IntAct/BioGRID/HPRD) [PMID 9685350, 10409742, 11413142, 11864612, 12176997, 12930845 and 27 more]; HSP90AA5P (BioGRID) [PMID 33961781]; HSP90AB1 (IntAct/DIP/BioGRID/HPRD) [PMID 11036079, 14743216, 22939624, 23428871, 24189400, 25036637 and 6 more].
CDC37 interacts with HSP90AB2P (BioGRID) [PMID 33961781]; HSP90AB3P (BioGRID) [PMID 33961781]; HSP90AB4P (BioGRID) [PMID 33961781]; HSP90B1 (BioGRID) [PMID 35831314]; HSPA1A (BioGRID/HPRD) [PMID 16306228, 24189400]; HSPA1B (BioGRID/HPRD) [PMID 16306228, 24189400]; HSPA4 (BioGRID/HPRD) [PMID 10409742, 35831314]; HSPA5 (IntAct/BioGRID) [PMID 24189400]; HSPA7 (BioGRID) [PMID 24189400]; HSPA8 (BioGRID) [PMID 24189400, 32687490]; HSPH1 (BioGRID) [PMID 35831314]; HYOU1 (BioGRID) [PMID 35831314]; IFI35 (BIND) [PMID 15643424]; IFIT3 (IntAct/BioGRID) [PMID 21163940]; IFIT5 (IntAct/BioGRID) [PMID 21163940]; IGF1R (IntAct/BioGRID) [PMID 27684187, 35384245]; IKBKB (BIND/IntAct/DIP/BioGRID/HPRD) [PMID 11864612, 14743216, 21903422, 25036637, 26496610, 33961781 and 2 more]; IKBKE (IntAct/DIP/BioGRID/HPRD) [PMID 14743216, 17353931, 21903422, 25036637]; IKBKG (IntAct/DIP/BioGRID/HPRD) [PMID 11864612, 14743216, 24189400, 24618592, 25036637, 25544563 and 2 more]; IKZF3 (IntAct/BioGRID) [PMID 32296183]; IL1B (BioGRID) [PMID 32597834]; ILK (IntAct/BioGRID) [PMID 32707033, 35831314]; IMMT (IntAct/BioGRID) [PMID 21900206]; INSR (IntAct/BioGRID) [PMID 35384245]; INSRR (IntAct/BioGRID) [PMID 33961781, 35384245].
CDC37 interacts with IRAK1 (IntAct/BioGRID) [PMID 15647277, 32707033]; IRAK2 (IntAct/BioGRID) [PMID 21903422]; ITK (IntAct/BioGRID) [PMID 28514442, 32707033, 33961781]; JRK (IntAct/BioGRID) [PMID 32296183]; JUN (IntAct) [PMID 25609649]; KATNBL1 (IntAct/BioGRID) [PMID 32296183]; KCTD13 (IntAct/BioGRID) [PMID 32296183]; KCTD9 (IntAct/BioGRID) [PMID 32296183]; KERA (IntAct) [PMID 25036637]; KIAA1549 (BioGRID) [PMID 17979178, 27034005, 27684187, 31980649, 33961781]; KIFC3 (IntAct/BioGRID) [PMID 32296183]; KLHDC10 (IntAct) [PMID 25036637]; KLHL2 (IntAct/BioGRID) [PMID 32296183]; KLHL31 (IntAct) [PMID 25036637]; KRT75 (IntAct/BioGRID) [PMID 32296183]; KRT76 (IntAct/BioGRID) [PMID 32296183]; KSR1 (HPRD) [PMID 10409742]; KSR2 (IntAct/BioGRID) [PMID 25036637, 32707033]; KTN1 (BioGRID) [PMID 35831314]; L3MBTL1 (IntAct/BioGRID) [PMID 27705803]; LAMTOR1 (BioGRID) [PMID 34079125]; LATS1 (BioGRID) [PMID 35941108]; LATS2 (IntAct/BioGRID) [PMID 32707033]; LCK (IntAct/BioGRID) [PMID 31980649, 34079125]; LIMK1 (BioGRID) [PMID 33961781].
CDC37 interacts with LIMK2 (IntAct/BioGRID) [PMID 25036637, 32707033, 35271311]; LMAN1 (BioGRID) [PMID 34079125]; LMNB1 (BioGRID) [PMID 35831314]; LMNB2 (IntAct/BioGRID) [PMID 32296183]; LMTK3 (IntAct/BioGRID) [PMID 35384245]; LMX1B (IntAct) [PMID 22939624]; LONP1 (IntAct/BioGRID) [PMID 21163940]; LOXL4 (IntAct/BioGRID) [PMID 21163940]; LRRK1 (BioGRID) [PMID 20697350]; LRRK2 (IntAct/BioGRID) [PMID 16321986, 18367605, 20642453, 22612223, 23075850, 26355680 and 1 more]; LSM2 (BioGRID) [PMID 35831314]; LTK (IntAct/BioGRID) [PMID 35384245]; LUC7L2 (IntAct/BioGRID) [PMID 21900206]; LYN (IntAct/BioGRID) [PMID 31980649]; LZTS1 (IntAct/BioGRID) [PMID 32296183]; MACROH2A2 (IntAct) [PMID 25036637]; MAD1L1 (IntAct/BioGRID) [PMID 32296183]; MAGED1 (BioGRID) [PMID 16611982]; MAK (IntAct) [PMID 25036637]; MAP1LC3A (IntAct) [PMID 37219487]; MAP1LC3C (IntAct) [PMID 37219487]; MAP2K1 (IntAct/BioGRID/HPRD) [PMID 10409742, 31980649]; MAP2K2 (IntAct/BioGRID/HPRD) [PMID 10409742, 31980649, 33961781]; MAP2K3 (IntAct/BioGRID) [PMID 31980649]; MAP2K5 (IntAct/BioGRID) [PMID 28514442, 31980649, 32707033].
CDC37 interacts with MAP2K6 (BioGRID) [PMID 33961781]; MAP2K7 (BioGRID) [PMID 33961781]; MAP3K1 (IntAct/DIP/BioGRID) [PMID 14743216]; MAP3K10 (IntAct/BioGRID) [PMID 32707033]; MAP3K11 (BioGRID) [PMID 15001580]; MAP3K14 (IntAct/DIP/BioGRID/HPRD) [PMID 14743216, 25036637, 30833792, 31980649, 32707033]; MAP3K15 (IntAct) [PMID 25036637]; MAP3K20 (BioGRID) [PMID 33961781]; MAP3K21 (IntAct/BioGRID) [PMID 32707033]; MAP3K3 (IntAct/DIP/BioGRID/HPRD) [PMID 14743216]; MAP3K4 (BioGRID) [PMID 16611982]; MAP3K6 (IntAct/BioGRID) [PMID 28514442]; MAP3K7 (IntAct/DIP/BioGRID/HPRD) [PMID 14743216, 19026643, 31980649, 32707033, 33961781, 35831314]; MAP3K8 (IntAct) [PMID 25036637]; MAP4K1 (BioGRID) [PMID 32640226]; MAP4K2 (BioGRID) [PMID 33961781]; MAP4K3 (BioGRID) [PMID 32640226]; MAP4K5 (BioGRID) [PMID 32640226]; MAPK13 (IntAct/BioGRID) [PMID 32707033]; MAPK3 (IntAct/BioGRID) [PMID 31980649]; MAPK4 (IntAct/BioGRID) [PMID 32707033]; MAPK7 (IntAct/BioGRID) [PMID 23428871, 25036637]; MAPT (IntAct/BioGRID) [PMID 21367866, 35063084]; MARK2 (BioGRID) [PMID 35831314]; MASP1 (IntAct/BioGRID) [PMID 24189400].
CDC37 interacts with MATK (IntAct) [PMID 25036637]; MDFI (IntAct/BioGRID) [PMID 32296183]; MEF2B (IntAct) [PMID 22939624]; MERTK (IntAct/BioGRID) [PMID 35384245]; MET (IntAct/BioGRID) [PMID 35384245]; MFN2 (BioGRID) [PMID 32877691]; MGME1 (BioGRID) [PMID 33961781]; MID1 (IntAct/BioGRID) [PMID 32296183]; MIPOL1 (IntAct/BioGRID) [PMID 32296183]; MOB3C (BioGRID) [PMID 37536630]; MOK (IntAct) [PMID 25036637]; MOS (IntAct/BioGRID) [PMID 25036637, 32707033]; MOV10 (BioGRID) [PMID 22658674]; MRPL28 (IntAct) [PMID 22939624]; MRPL9 (IntAct/BioGRID) [PMID 32296183]; MSN (BioGRID) [PMID 35831314]; MST1R (IntAct/BioGRID) [PMID 35384245]; MTOR (IntAct/BioGRID) [PMID 21900206]; MUSK (IntAct/BioGRID) [PMID 25036637, 35384245]; MYC (BioGRID) [PMID 29467282, 35013218]; MYLK2 (IntAct/BioGRID) [PMID 31980649]; MYLK4 (IntAct/BioGRID) [PMID 25036637, 26186194]; MZT2B (IntAct/BioGRID) [PMID 21900206]; NAA40 (BioGRID) [PMID 33916271]; NACA (BioGRID) [PMID 16611982].
CDC37 interacts with NCOA5 (IntAct/BioGRID) [PMID 21900206]; NECAB1 (IntAct/BioGRID) [PMID 32296183]; NECAB2 (IntAct/BioGRID) [PMID 32296183]; NEK11 (IntAct/BioGRID) [PMID 32707033]; NEK4 (IntAct/BioGRID) [PMID 32707033]; NEK6 (IntAct/BioGRID) [PMID 17353931]; NEK8 (IntAct/BioGRID) [PMID 26638075]; NFKBIB (BioGRID) [PMID 35831314]; NFRKB (IntAct) [PMID 22939624]; NFYC (IntAct/BioGRID) [PMID 35140242]; NLRP12 (IntAct) [PMID 25036637]; NOC4L (IntAct) [PMID 22939624]; NOD1 (IntAct) [PMID 25036637]; NOS3 (IntAct/BioGRID) [PMID 21163940]; NPC2 (HPRD) [PMID 14743216]; NPM1 (BioGRID) [PMID 23402259]; NPR2 (IntAct) [PMID 25036637]; NR1I3 (IntAct) [PMID 22939624]; NR2C2 (BioGRID/HPRD) [PMID 14743216, 30463901]; NRIP3 (IntAct/BioGRID) [PMID 32296183]; NSUN2 (BioGRID) [PMID 35831314]; NT5C1A (IntAct/BioGRID) [PMID 32296183]; NTRK1 (IntAct/BioGRID) [PMID 20663926, 25921289, 35384245]; NTRK2 (IntAct/BioGRID) [PMID 35384245]; NTRK3 (IntAct/BioGRID) [PMID 35384245].
CDC37 interacts with NUAK2 (IntAct/HPRD) [PMID 16306228]; NUP62 (BioGRID) [PMID 16611982]; NUP98 (IntAct/BioGRID) [PMID 25036637, 33961781]; NXF1 (BioGRID) [PMID 22658674]; OFD1 (IntAct/BioGRID) [PMID 26638075]; OGA (IntAct/BioGRID) [PMID 21163940, 22863883, 26344197]; OGFR (BioGRID) [PMID 22863883]; OGT (BioGRID) [PMID 32994395]; OPTN (BioGRID) [PMID 33545068]; PAICS (IntAct/BioGRID) [PMID 32296183]; PANX1 (IntAct/BioGRID) [PMID 26496610]; PARP1 (BioGRID) [PMID 35013556]; PATL1 (BioGRID) [PMID 26344197]; PCBP1 (IntAct/BioGRID) [PMID 26186194, 28514442, 33961781]; PCM1 (BioGRID) [PMID 35384245]; PDE9A (IntAct/BioGRID) [PMID 32296183]; PDGFRA (IntAct/BioGRID) [PMID 35384245]; PDGFRB (IntAct/BioGRID) [PMID 25036637, 35384245]; PDIK1L (IntAct/BioGRID) [PMID 25036637, 28514442, 32707033, 33961781]; PDPK1 (IntAct/BioGRID) [PMID 25036637, 31980649]; PDZD8 (BioGRID) [PMID 35271311]; PDZK1 (BioGRID) [PMID 24869908]; PFDN2 (BioGRID) [PMID 35831314]; PHKA1 (BioGRID) [PMID 33961781]; PHLPP1 (BioGRID) [PMID 33397691].
CDC37 interacts with PIBF1 (BioGRID) [PMID 32296183]; PIM2 (IntAct/BioGRID) [PMID 32707033]; PINK1 (IntAct/BioGRID) [PMID 18003639, 18359116, 21151955, 25036637, 28438176, 30783609]; PITX2 (IntAct) [PMID 22939624]; PKM (BioGRID) [PMID 24189400]; PKN3 (IntAct/BioGRID) [PMID 32707033]; PLCE1 (BioGRID) [PMID 33961781]; PNMA2 (IntAct/BioGRID) [PMID 32296183]; POC1B (IntAct/BioGRID) [PMID 26638075, 37689310]; POLR1E (IntAct) [PMID 17353931]; POU6F2 (IntAct/BioGRID) [PMID 32296183]; PPHLN1 (IntAct/BioGRID) [PMID 21900206]; PPID (IntAct/BioGRID) [PMID 25036637]; PPM1M (IntAct/BioGRID) [PMID 28330616]; PPP2R1A (IntAct/BioGRID) [PMID 28330616]; PPP5C (IntAct/BioGRID) [PMID 21360678, 25036637, 28330616, 29141220]; PPP6R3 (BioGRID) [PMID 22863883]; PRAM1 (IntAct/BioGRID) [PMID 21163940]; PRDM1 (IntAct) [PMID 22939624]; PRDX1 (BioGRID) [PMID 16611982]; PRDX2 (IntAct/BioGRID) [PMID 21163940]; PRIM2 (BioGRID) [PMID 35831314]; PRKAA1 (IntAct/BioGRID/HPRD) [PMID 16306228, 25036637]; PRKAB1 (IntAct/HPRD) [PMID 16306228, 17353931]; PRKAB2 (HPRD) [PMID 16306228].
CDC37 interacts with PRKACA (BioGRID) [PMID 16611982, 33957083]; PRKACB (IntAct) [PMID 25036637]; PRKACG (IntAct/BioGRID) [PMID 32707033]; PRKAG1 (HPRD) [PMID 16306228]; PRKAR1B (IntAct/BioGRID) [PMID 32296183]; PRKCA (IntAct/BioGRID) [PMID 31980649]; PRKCB (IntAct/BioGRID) [PMID 31980649]; PRKCE (IntAct/BioGRID) [PMID 31980649, 33961781]; PRKCG (IntAct/BioGRID) [PMID 31980649]; PRKCI (IntAct/BioGRID) [PMID 14676191, 31980649]; PRKCSH (IntAct/BioGRID) [PMID 30021884]; PRKCZ (IntAct/BioGRID) [PMID 29491746, 31980649]; PRKD1 (IntAct/BioGRID) [PMID 31980649]; PRKN (BioGRID) [PMID 35256949, 35509820]; PRKX (IntAct/BioGRID) [PMID 32707033]; PRMT1 (IntAct/BioGRID) [PMID 21900206, 32296183, 34728620]; PRMT5 (IntAct/BioGRID) [PMID 32296183]; PRPF4 (IntAct/BioGRID) [PMID 26496610]; PRPF8 (BioGRID) [PMID 34079125]; PRPH (IntAct/BioGRID) [PMID 32296183]; PRR20A (BioGRID) [PMID 32296183]; PRR20B (BioGRID) [PMID 32296183]; PRR20C (BioGRID) [PMID 32296183]; PRR20D (IntAct/BioGRID) [PMID 32296183]; PRR20E (BioGRID) [PMID 32296183].
CDC37 interacts with PSEN1 (IntAct/BioGRID) [PMID 21163940]; PSKH1 (IntAct/BioGRID) [PMID 32707033]; PSKH2 (IntAct/BioGRID) [PMID 25036637, 26186194, 28514442, 32707033, 33961781]; PSMB7 (BioGRID) [PMID 16611982]; PSMC5 (BioGRID) [PMID 35831314]; PSMC6 (IntAct/BioGRID) [PMID 32296183]; PSMD13 (BioGRID) [PMID 35831314]; PSMD14 (BioGRID) [PMID 35831314]; PSME1 (IntAct/BioGRID) [PMID 21900206, 35831314]; PTGES3 (BioGRID) [PMID 22504172, 35271311]; PTK2 (BioGRID) [PMID 34079125]; PTK6 (IntAct/BioGRID) [PMID 31980649]; PTPN11 (IntAct) [PMID 35384245]; PXMP2 (BioGRID) [PMID 34079125]; PXN (BioGRID) [PMID 34079125]; RAB25 (BioGRID) [PMID 37232246]; RABGEF1 (IntAct/BioGRID) [PMID 32296183]; RAD23A (IntAct/BioGRID) [PMID 21163940]; RAE1 (IntAct/BioGRID) [PMID 16611982, 25036637, 33961781]; RAF1 (IntAct/BioGRID) [PMID 16156789, 16335536, 16611982, 17979178, 24189400, 24292678 and 5 more]; RARA (BioGRID) [PMID 23402259]; RASSF3 (IntAct/BioGRID) [PMID 24366813]; RBM14 (BioGRID) [PMID 16611982]; RECQL4 (BioGRID) [PMID 29229926]; REEP6 (IntAct/BioGRID) [PMID 32296183].
CDC37 interacts with RET (IntAct/BioGRID) [PMID 35384245]; RGS11 (IntAct) [PMID 22939624, 25036637]; RHOBTB2 (BioGRID) [PMID 24608665]; RIOK2 (BioGRID) [PMID 36736316]; RIPK1 (IntAct) [PMID 25036637]; RIPK3 (IntAct/BioGRID) [PMID 14743216, 21903422]; RIPK4 (IntAct/BioGRID) [PMID 26972000, 29435596]; RNF31 (BioGRID) [PMID 27545878]; RNF32 (IntAct/BioGRID) [PMID 21163940]; ROPN1 (IntAct/BioGRID) [PMID 32296183]; ROR1 (IntAct/BioGRID) [PMID 35384245]; ROR2 (IntAct/BioGRID) [PMID 35384245]; ROS1 (IntAct/BioGRID) [PMID 35384245]; RPAP3 (IntAct/BioGRID) [PMID 25036637]; RPL30 (BioGRID/HPRD) [PMID 14743216, 35831314]; RPL4 (BioGRID/HPRD) [PMID 14743216, 35831314]; RPL6 (BioGRID/HPRD) [PMID 14743216, 35831314]; RPL8 (HPRD) [PMID 14743216]; RPS11 (HPRD) [PMID 14743216]; RPS13 (HPRD) [PMID 14743216]; RPS15A (IntAct/BioGRID) [PMID 21900206]; RPS2 (IntAct/BioGRID) [PMID 24189400]; RPS27 (BioGRID) [PMID 16611982, 24189400]; RPS27L (BioGRID) [PMID 24189400]; RPS6KA1 (IntAct/BioGRID) [PMID 24189400, 31980649, 33961781, 35271311].
CDC37 interacts with RPS6KA2 (BioGRID) [PMID 33961781]; RPS6KA3 (IntAct/BioGRID) [PMID 24189400, 31678930, 31980649, 33961781]; RPS6KA4 (IntAct/BioGRID) [PMID 24189400, 32707033, 33961781]; RPS6KA5 (BioGRID) [PMID 36736316]; RPS6KA6 (IntAct/BioGRID) [PMID 22939629, 24189400]; RPS6KB2 (BioGRID) [PMID 25324306, 33961781]; RYK (IntAct/BioGRID) [PMID 21875946, 33961781, 35384245]; SAFB (IntAct/BioGRID) [PMID 21900206]; SAMM50 (BioGRID) [PMID 32877691]; SAP130 (BioGRID) [PMID 35831314]; SBK2 (IntAct/BioGRID) [PMID 32707033]; SEPTIN3 (IntAct/BioGRID) [PMID 32296183]; SGK1 (IntAct/BioGRID) [PMID 17353931]; SGK2 (IntAct/BioGRID) [PMID 32707033, 33961781]; SGK3 (IntAct/BioGRID) [PMID 32707033, 33961781]; SKIC8 (IntAct) [PMID 25036637]; SKP1 (IntAct/BioGRID) [PMID 25036637]; SLC25A5 (BioGRID/HPRD) [PMID 16306228, 24189400]; SLC25A6 (BioGRID) [PMID 24189400]; SLC35B2 (BioGRID) [PMID 35271311]; SLITRK6 (IntAct) [PMID 25036637]; SMYD2 (IntAct/BioGRID) [PMID 17353931, 24981860]; SMYD3 (IntAct/BioGRID) [PMID 25036637]; SNRPD1 (BioGRID) [PMID 35831314]; SNRPE (BioGRID) [PMID 16322212].
CDC37 interacts with SNX29 (BioGRID) [PMID 33961781]; SNX5 (IntAct/BioGRID) [PMID 21900206]; SPTBN4 (IntAct/BioGRID) [PMID 21900206]; SQSTM1 (IntAct/BioGRID) [PMID 20562859, 21900206, 24189400, 32296183, 34079125]; SRC (IntAct/BioGRID) [PMID 11085988, 31980649, 32707033, 33961781]; SRMS (IntAct/BioGRID) [PMID 32707033, 33961781]; SRRM4 (IntAct/BioGRID) [PMID 32296183]; SSB (BioGRID) [PMID 26344197, 35831314]; SSNA1 (IntAct/BioGRID) [PMID 32296183]; STAMBPL1 (IntAct/BioGRID) [PMID 21163940]; STIL (IntAct/BioGRID) [PMID 26638075]; STIP1 (BioGRID/HPRD) [PMID 12437126, 33239621]; STK11 (IntAct/BioGRID/HPRD) [PMID 12489981, 14668798, 14676191, 20562859, 21860411, 25036637 and 3 more]; STK26 (BioGRID) [PMID 16611982]; STK32A (IntAct/BioGRID) [PMID 32296183, 32707033]; STK32C (BioGRID) [PMID 26186194]; STK33 (IntAct/BioGRID) [PMID 22451720, 32707033]; STK35 (IntAct/BioGRID) [PMID 28514442, 32707033, 33961781]; STK36 (BioGRID) [PMID 17054904, 33961781]; STK38L (IntAct/BioGRID) [PMID 24366813, 25036637, 30108113]; STK4 (IntAct/BioGRID) [PMID 24366813]; STUB1 (IntAct/BioGRID) [PMID 25036637]; STX1A (IntAct/BioGRID) [PMID 32296183]; STYK1 (IntAct/BioGRID) [PMID 32707033, 35384245]; SWSAP1 (IntAct) [PMID 31665741].
CDC37 interacts with SYCE2 (IntAct/BioGRID) [PMID 32296183]; SYCP3 (IntAct/BioGRID) [PMID 32296183]; SYNE1 (BioGRID) [PMID 25036637]; SYNE2 (IntAct/BioGRID) [PMID 25036637]; TAB1 (BioGRID/HPRD) [PMID 14743216, 33961781, 35831314]; TAB2 (HPRD) [PMID 14743216]; TAB3 (HPRD) [PMID 14743216]; TANK (HPRD) [PMID 14743216]; TARDBP (BioGRID) [PMID 16611982]; TARS2 (IntAct/BioGRID) [PMID 25036637]; TBK1 (IntAct/DIP/BioGRID/HPRD) [PMID 14743216]; TBKBP1 (HPRD) [PMID 14743216]; TCF20 (BioGRID) [PMID 33961781]; TCF4 (IntAct/BioGRID) [PMID 32296183]; TEK (IntAct/BioGRID) [PMID 35384245]; TERF1 (BioGRID) [PMID 20811636]; TERF2 (BioGRID) [PMID 20811636]; TESK2 (IntAct/BioGRID) [PMID 25036637, 32707033]; TGFB1 (BioGRID) [PMID 27684187]; TGOLN2 (BioGRID) [PMID 35696571]; THAP1 (IntAct/BioGRID) [PMID 32296183]; THAP7 (IntAct/BioGRID) [PMID 32296183]; TIE1 (IntAct) [PMID 25036637]; TIMM13 (BioGRID) [PMID 16611982]; TIMM8A (BioGRID) [PMID 16611982].
CDC37 interacts with TIPARP (BioGRID) [PMID 35439318]; TNFAIP1 (IntAct/BioGRID) [PMID 32296183]; TNFRSF14 (IntAct) [PMID 17353931]; TNIP1 (IntAct/BioGRID) [PMID 32296183]; TNK1 (IntAct) [PMID 25036637]; TNK2 (IntAct/BioGRID) [PMID 28514442, 28739485, 31980649, 33961781]; TNNI3K (IntAct/BioGRID) [PMID 32707033]; TNS2 (BioGRID) [PMID 28675297]; TOMM34 (IntAct/BioGRID) [PMID 25036637]; TOP2A (BioGRID) [PMID 35271311]; TPM1 (BioGRID) [PMID 22863883]; TRAF2 (IntAct/BioGRID/HPRD) [PMID 14743216, 32296183, 35831314]; TRAF3 (IntAct/BioGRID) [PMID 32296183]; TRAF5 (IntAct/BioGRID) [PMID 32296183]; TRAF6 (IntAct) [PMID 17353931]; TRIM14 (BioGRID) [PMID 29053956]; TRIM28 (BioGRID) [PMID 29955894]; TRIM54 (IntAct/BioGRID) [PMID 32296183]; TRIM67 (BioGRID) [PMID 36215168]; TRIO (IntAct/BioGRID) [PMID 32203420]; TSSK6 (IntAct/BioGRID) [PMID 25036637, 32707033, 33961781]; TTC4 (IntAct/BioGRID) [PMID 25036637]; TTC9C (IntAct/BioGRID) [PMID 25036637, 33961781]; TUBA1B (BioGRID) [PMID 24189400]; TUBA1C (BioGRID) [PMID 24189400].
CDC37 interacts with TUBB (BioGRID) [PMID 24189400, 34079125]; TUBB1 (IntAct) [PMID 25036637]; TUT1 (IntAct) [PMID 22939624]; TXLNA (BioGRID) [PMID 35831314]; TXN (BioGRID) [PMID 35831314]; TYRO3 (IntAct/BioGRID) [PMID 35384245]; U2AF2 (BioGRID) [PMID 26641092]; UBE2I (BioGRID) [PMID 17709345]; UBE2M (BioGRID) [PMID 28581483]; ULK1 (IntAct/BioGRID) [PMID 20562859, 21855797]; ULK2 (IntAct) [PMID 20562859]; ULK3 (IntAct/BioGRID) [PMID 25036637, 26186194, 32707033]; UNC45A (IntAct/BioGRID) [PMID 25036637]; UPF1 (IntAct/BioGRID) [PMID 25036637]; URI1 (IntAct) [PMID 25036637]; USHBP1 (IntAct/BioGRID) [PMID 32296183]; USP15 (BioGRID) [PMID 28276505]; USP19 (IntAct/BioGRID) [PMID 25036637]; USP49 (IntAct) [PMID 25036637]; USP7 (BioGRID) [PMID 22863883]; VCP (BioGRID) [PMID 23383273]; VRK3 (BioGRID) [PMID 28927264]; VSX2 (IntAct) [PMID 22939624]; WAC (BioGRID) [PMID 32296183]; WDR13 (IntAct) [PMID 25036637].
CDC37 interacts with WDR6 (IntAct/BioGRID) [PMID 26496610]; WDR70 (IntAct) [PMID 25036637]; WDTC1 (BioGRID) [PMID 37689310]; WIPI2 (BioGRID) [PMID 30340022]; XRCC6 (BioGRID) [PMID 16611982]; YES1 (IntAct/BioGRID) [PMID 25036637, 28514442, 31980649, 33961781]; YWHAB (BioGRID) [PMID 35831314]; YWHAE (BioGRID) [PMID 20462248, 35831314]; YWHAG (BioGRID) [PMID 35831314]; YWHAH (BioGRID) [PMID 35831314]; YWHAQ (IntAct/BioGRID) [PMID 24189400, 35831314]; YWHAZ (BioGRID) [PMID 35831314]; ZBED1 (IntAct/BioGRID) [PMID 32296183]; ZBTB20 (IntAct) [PMID 22939624]; ZBTB26 (IntAct/BioGRID) [PMID 32296183]; ZBTB40 (IntAct) [PMID 22939624]; ZBTB8A (IntAct/BioGRID) [PMID 32296183]; ZDHHC5 (IntAct) [PMID 31402609]; ZGPAT (IntAct) [PMID 22939624]; ZNF205 (IntAct/BioGRID) [PMID 21900206]; ZNF235 (IntAct/BioGRID) [PMID 21900206]; ZNF266 (IntAct/BioGRID) [PMID 21900206]; ZNF276 (IntAct/BioGRID) [PMID 32296183]; ZNF334 (IntAct) [PMID 22939624]; ZNF569 (IntAct) [PMID 22939624].
CDC37 interacts with ZNF587 (IntAct) [PMID 22939624]; ZNF610 (IntAct) [PMID 22939624]; ZNF655 (IntAct/BioGRID) [PMID 32296183]; ZNF667 (IntAct/BioGRID) [PMID 21900206]; ZNF837 (IntAct/BioGRID) [PMID 32296183]; ZNF843 (IntAct) [PMID 22939624, 25036637]; ZRANB1 (BioGRID) [PMID 35944360]; ZRANB2 (BioGRID) [PMID 35831314]; ZWINT (BioGRID) [PMID 16611982].
CDC37 is in a complex with ACTB (CORUM) [PMID 17620012]; ATG16L1 (CORUM) [PMID 14743216]; AZI2 (CORUM) [PMID 14743216]; BANF1 (CORUM) [PMID 17620012]; BCCIP (CORUM) [PMID 17620012]; CCAR1 (CORUM) [PMID 14743216]; CCAR2 (CORUM) [PMID 14743216]; CHUK (CORUM) [PMID 14743216]; EMD (CORUM) [PMID 17620012]; FBL (CORUM) [PMID 14743216]; FKBP5 (CORUM) [PMID 14743216]; G3BP1 (CORUM) [PMID 17620012]; HNRNPK (CORUM) [PMID 17620012]; HSP90AA1 (IntAct/CORUM) [PMID 14681455, 14743216, 15001580, 15882985, 18359116, 19387550]; HSP90AB1 (IntAct/CORUM) [PMID 14681455, 14743216, 15001580, 16321986, 18359116, 19387550]; HSPA4 (CORUM) [PMID 14743216]; IKBKB (CORUM) [PMID 14743216]; IKBKE (CORUM) [PMID 14743216]; IKBKG (CORUM) [PMID 14743216]; ILK (CORUM) [PMID 15882985]; KTN1 (CORUM) [PMID 14743216]; LMNB1 (CORUM) [PMID 17620012]; LRRK2 (CORUM) [PMID 16321986]; LSM2 (CORUM) [PMID 17620012]; LSM8 (CORUM) [PMID 17620012].
CDC37 is in a complex with MAP2K5 (CORUM) [PMID 14743216]; MAP3K11 (CORUM) [PMID 15001580]; MAP3K14 (CORUM) [PMID 14743216]; MAP3K3 (CORUM) [PMID 14743216]; MAP3K7 (CORUM) [PMID 14743216]; MARK2 (CORUM) [PMID 14743216]; NFKBIB (CORUM) [PMID 14743216]; PDRG1 (CORUM) [PMID 14743216]; PFDN2 (CORUM) [PMID 14743216]; RPL30 (CORUM) [PMID 14743216]; RPL4 (CORUM) [PMID 14743216]; RPL6 (CORUM) [PMID 14743216]; RPL8 (CORUM) [PMID 14743216]; RPS11 (CORUM) [PMID 14743216]; RPS13 (CORUM) [PMID 14743216]; SAP130 (CORUM) [PMID 17620012]; SNRPD1 (CORUM) [PMID 17620012]; SSB (CORUM) [PMID 17620012]; TAB1 (CORUM) [PMID 14743216]; TAB2 (CORUM) [PMID 14743216]; TAB3 (CORUM) [PMID 14743216]; TANK (CORUM) [PMID 14743216]; TBK1 (CORUM) [PMID 14743216]; TBKBP1 (CORUM) [PMID 14743216]; TRAF2 (CORUM) [PMID 14743216].
CDC37 is in a complex with TRAF7 (CORUM) [PMID 14743216]; TXLNA (CORUM) [PMID 14743216]; YWHAB (CORUM) [PMID 14743216, 17620012]; YWHAE (CORUM) [PMID 14743216, 17620012]; YWHAG (CORUM) [PMID 14743216]; YWHAH (CORUM) [PMID 14743216]; YWHAQ (CORUM) [PMID 14743216]; YWHAZ (CORUM) [PMID 14743216]; ZRANB2 (CORUM) [PMID 17620012].